# Myeloid Cell Skin Human

Organism: Homo sapiens
Source: Enrichr library CellMarker 2024
Set type: marker genes of a cell type
Resource: http://bio-bigdata.hrbmu.edu.cn/CellMarker/

Genes (14):
- CTSS (cathepsin S)
- HLA-DRB1 (major histocompatibility complex, class II, DR beta 1)
- IL1B (interleukin 1 beta)
- CLEC10A (C-type lectin domain containing 10A)
- NR4A2 (nuclear receptor subfamily 4 group A member 2)
- HLA-DQB2 (major histocompatibility complex, class II, DQ beta 2)
- LYZ (lysozyme)
- CXCL8 (C-X-C motif chemokine ligand 8)
- TBX21 (T-box transcription factor 21)
- CD1C (CD1c molecule)
- HLA-DRA (major histocompatibility complex, class II, DR alpha)
- CD68 (CD68 molecule)
- ITGAX (integrin subunit alpha X)
- PSAP (prosaposin)
